Streptococcus phage D4276: curated Gene Ontology annotations
Source: UniProt-GOA
Evidence codes: IDA direct assay; IMP mutant phenotype; IPI physical interaction

symbiont-mediated suppression of host CRISPR-cas system (biological process, GO:0098672)
- D4276_028 (Temperate phage and flanking sequences, isolate SK778): involved in, IDA PMID:30046034; involved in, IDA PMID:28785032

RNA binding (molecular function, GO:0003723)
- D4276_028: enables, IPI with RNAcentral:URS00021ED9AA_1314 PMID:32544231

molecular function inhibitor activity (molecular function, GO:0140678)
- D4276_028: enables, IMP PMID:32544231
